Organism: Mus musculus
Source: miEAA, GO Annotations indirect mature

microRNAs (9):
- mmu-miR-181b-1-3p
- mmu-miR-3059-5p
- mmu-miR-1896
- mmu-miR-3085-3p
- mmu-miR-3064-5p
- mmu-miR-129-2-3p
- mmu-miR-129-1-3p
- mmu-miR-3473c
- mmu-miR-3071-5p

microRNA set: arachidonate 15-lipoxygenase activity (GO:0050473)
